layer 6 of RSC
Mus musculus, Enrichr library Allen Brain Atlas

Set type: genes expressed above or below the brain average in a brain structure
Resource: http://www.brain-map.org/

Up-regulated or higher (301):
Nr4a1, Nudcd3, Erf, Eya4, Or6a2, Bpifa2, Slc60a1, Cr1l, Net1, Cd6, Gdf7, Arx, Plekhm1, Chsy3, Hdhd5, Cdh18, Clpb, Map3k5, Trpc4ap, ZNF729, Etv5, Rab20, Chmp1a, Cap1, Mmp16,
Arhgef12, Rbl1, Gmpr2, Nfix, Ccdc27, Agpat2, Efna1, Hrh1, Xab2, Tmem38a, Ccl4, Zdhhc9, Ptk7, Bnip3l, Cercam, Ccn2, Abhd14b, Rell1, Retreg3, Per1, Ddx19a, Cdk2, Tbc1d24, Mphosph6, C1ORF106,
Chl1, Helb, Pxdn, Agbl1, Pak5, Tatdn2, Samd7, Cplx3, Crygc, Prkcz, Tmem179b, Arl1, Ncald, KIAA1107, E2f8, CXORF65, Pcna, Igfbp4, Snai1, LOC102723545, Chmp2b, Ankle2, Dpy19l1, KIAA1217, Vopp1,
Ncaph2, Med12, Hoxa5, Osbpl11, Dlx3, Papola, Cox4i2, Top2b, Lrrc25, Prpf38a, Lrrc8b, Gng12, Ppid, Ctnnb1, Cryzl1, Nfya, Atp2a2, Hp1bp3, Cuzd1, Ccdc86, Kif23, Tle3, Pitx3, Itgb7, Xkr7,
Sh3gl3, Rpgrip1, Tle4, Zfp830, Pla2g5, Abtb1, Asap1, Tmem236, Gzf1, Cntn3, Pou5f2, Rab26, Dtwd1, E2f1, Rxfp1, Ephb6, Gpd2, Wdsub1, Ube2i, Spint1, Lmbrd2, Sox8, Dnajb8, Fezf2, Arhgap32,
Tbr1, Slc1a2, Rai14, Ubxn2b, Flt3l, Abra, Nrp1, Tmbim4, Fbxl16, Arhgap28, Pbrm1, Rbm14, Baiap2l2, Igdcc3, Glb1l2, Adam17, Emp3, Hdac4, Plekhg5, Bpifb2, Efhd2, Slc35f1, Zc3h14, Mdp1, Tut1,
Gxylt2, Slc1a5, Ndst1, Mvd, Vkorc1l1, Bcl11a, Slco4c1, Ushbp1, Rph3al, Tnni3k, Satb1, Myl4, Mcm7, Ptpn18, Col6a1, Spib, Dll4, Mmp17, Ankrd17, Slc8a1, Trmt9b, Osbpl10, Igsf21, Myo9b, KIAA1804,
Map3k11, Taf9, Dok5, Plxna2, Pla2g3, Nfia, Cldn9, Pcsk5, Ykt6, Ppwd1, Trib1, Ccn1, Arhgap26, Pip5k1c, Zmiz2, Fbln2, Cd1d1, Fasn, Hs3st2, Epha5, Khdrbs3, Ifrd2, Crx, Pop4, Mfsd2b,
Ergic1, Setd4, Blnk, Tanc2, Col5a1, Nptx1, Uncx, Pafah1b1, Gbp6, Thbs4, Gpr161, Prph, Ccdc117, Col4a4, Slc30a7, Xrcc3, Atp7a, Prg2, Sytl2, Ankrd29, Cnot7, Cdrt4, Phc1, Birc3, Ash1l,
Pabpn1l, Ferd3l, Soat2, Nudt4, Vps37b, Gosr1, Loxl2, Arhgap25, Khdrbs2, Tslp, Pde1a, Prrg1, C8ORF34, Adamts9, Slc4a10, Ammecr1l, Nras, Pcdha12, Prkrip1, Cibar1, Cdh20, B3galt2, Synj2, Hoxc10, Nr3c1,
Psd3, Spire1, Memo1, Junb, Nr2f1, Gng2, Aldh1b1, R3hdm2, Zfp827, Atp1a1, Adam10, Nsmce4a, Noazfp, Olig2, Slc35b1, Ift54, Trhde, Sdk2, Foxm1, Pdlim1, Rnf130, Arnt, Mios, Dkk3, Polr2c,
Fhip1b, Pde9a, Ulk3, Clstn2, Atp8b2, Ier5, Grm3, C17ORF89, Trim59, Cdh11, Picalm, Cckbr, Rnaseh2c, Gpi1, Nr3c2, Loxl4, Aph1a, Cdc25c, Pacs1, Prkag2, Cd34, Sumo1, Kat14, Rprm, Bmp3,
Adgra1

Down-regulated or lower (300):
Abcc12, Actr5, Adam28, Adamdec1, Adat1, Agtrap, AIM1, Akap8, Angptl4, Ankdd1b, Arhgef40, Atp11c, Avpr2, Axin1, B4galnt2, Barhl1, Bbox1, Bcl6b, Bcs1l, Bet1, Bmpr1b, Bmx, C14ORF169, C15ORF26, C16ORF13,
C16ORF52, C16ORF72, C17ORF58, C1ORF100, C20ORF141, C20ORF196, C8ORF58, Capn9, Ccdc89, Cd300lg, Cd53, Cdc50b, Cdca4, Cdkal1, Cdr2, Cep120, Cep164, Chaf1a, Chek2, Chst7, Chsy1, Cib1, Clrn3, Col4a5, Col6a6,
Col9a2, Coq7, Creb3l1, Cryz, Cst8, Ctnnal1, Ctns, Ctxn2, Cyp1b1, CYP2C18, CYP2C9, Cyp2e1, Dach2, Dck, Ddx52, Ddx60, Decr1, Dhrs13, Dhrs9, Dnajb4, Dnajc19, Dnm2, Dpm3, Dscc1, Dtd1,
Dtwd2, Edn2, Eif4enif1, Elof1, Eno4, Entpd2, Erp27, FAM90A1, Fbxl13, Fermt3, Fig4, Fmnl3, Fpgs, Galm, Gch1, Gkap1, Glo1, Gng7, Gpc5, Gpr15, Gpr153, Gpr156, Gpr160, Gpr179, Gpx2,
Grb10, Gstcd, Gstm2, Hddc2, Hephl1, Hexim2, Hoxb6, Ifit1, Ifnk, Ift122, Ift52, Il17rc, Inmt, Ino80d, Ints2, Irx4, Isoc1, Itpkb, Izumo1r, Jkamp, Kif17, Kti12, Lancl3, Lars2, Liph,
Lipi, Lmod2, LOC100506944, LOC101929327, LOC101929469, Lrat, Lrrc27, Lrrc49, Lrrc8c, Mael, Ebf3, Mcm8, Megf11, Meox2, Mepce, Mettl21a, Mgp, Mip, Mmp15, Mmp7, Mpnd, Mrgpre, Mrgprx3-ps, Mrpl19, Msh5,
Mycbpap, Nanos3, Napepld, NAT6, Ncf4, Ndc80, Nfatc2, Nhsl1, Nid2, Nodal, Notch4, Nox3, Nsun4, Nsun6, Nubp2, Oc90, Olig3, OR13C8, Or2ag1, Ostc, Pak2, Pals1, Pappa2, Paqr5, Patl2,
Pax2, Pcdha6, Pcdhb14, Pdcd2l, Pde3a, Pde6h, Pdgfrl, Pdk4, Pdp2, Pigv, Pik3r4, Pkd2l2, Pkp4, Pld5, Plpp4, Pmel, Pnp, Pnpla5, Polr2b, Polr3e, Ppih, Ppp4c, Ppy, Prdm14, Prpsap2,
Prss41, Psmg2, Ptbp2, Ptpn13, Pym1, Rab32, Rag2, Rasa4, Rasip1, Rec8, Reg3g, Reps1, Ric8b, Rnf7, Rpl3l, Rpp30, Rtn4ip1, Samd4, Scn10a, Sema3d, Sfrp2, Sgce, Sh2b2, She, Sigirr,
Slamf7, Slc25a25, Slc35d2, Slc39a12, Slc5a8, Slc67a2, Lat2, Smad2, Snrnp48, Xdh, Sox15, Spata20, Spata22, Spo11, Spr, Srd5a3, Srpk3, St18, Styxl1, SULT1C3, Tapbp, Tapbpl, TAS2R16, TAS2R40, TAS2R60,
Tbc1d10c, Tbx21, Tcea3, Tcn2, Tespa1, Tex261, Tfpi, Tgds, Tgfbr2, Timm23, Timp3, Tll2, Tmem106c, Tmem176a, Tmem207, Tmem231, Tmem53, Tmem67, Tmem79, Tmf1, Top3a, Trarg1, Trip11, Trp53i13, Trpm3,
Trpm5, Tyk2, Ube2v2, Ublcp1, Ufsp1, Upk3b, Usp18, Vars1, Vasp, Veph1, Vgll1, Vps50, Vsig10, Wdfy4, Zbtb25, Zcchc4, Zdhhc19, Zfand2a, Zfhx3, Zfp217, Zfp462, Zfp521, Zfp608, ZNF627, Zswim2
